protein self-association
Homo sapiens, miEAA, miRPathDB GO Molecular function mature

microRNAs (2):
hsa-miR-215-5p hsa-miR-125a-5p
